complement activation, lectin pathway
Bos taurus, Gene Ontology annotations

Any process involved in the activation of any of the steps of the lectin pathway of the complement cascade which allows for the direct killing of microbes and the regulation of other immune processes.

Identifier: GO:0001867
Synonyms: complement cascade, lectin pathway
Parent terms: is a complement activation; is a innate immune response
Aspect: biological process
Evidence codes: IBA biological aspect of ancestor; IEA electronic annotation; ISS sequence or structural similarity

Genes annotated directly (7):
- COLEC11 (collectin subfamily member 11): involved in, ISS; IEA
- FCN1 (ficolin 1): involved in, ISS; IBA
- KRT1 (keratin 1): involved in, IEA
- MASP1 (MBL associated serine protease 1): involved in, IBA
- MASP2 (MBL associated serine protease 2): involved in, IBA; IEA
- MBL1 (mannose binding lectin 1): involved in, IEA
- MBL2 (mannose binding lectin 2): involved in, IEA

Genes annotated directly: involved in, ISS (4):
- C2 (complement C2)
- C5 (complement C5)
- C3 (complement C3)
- C4A (complement component 4A)
